Organism: Homo sapiens
Source: Enrichr library Rare Diseases GeneRIF Gene Lists
Set type: genes associated with a disease
Resource: https://www.ncbi.nlm.nih.gov/gene/about-generif

Genes (44):
ABCB1, ACVR1, ADA2, ATM, ATP1A3, BRAF, CACNA1A, CDKN2A, COL4A1, CXDUPQ26.3, DGUOK, DHX30, GAA, GBA1, GNB3, GPR101, GRIN2A, GRIN2D, HNF1A, HPRT1, KHDRBS3, MECP2, MET, MPV17, MT-ND3,
MT-TK, MTHFR, MYCN, NAGLU, NF2, NUCLEOLIN, PHYH, PRRT2, RANBP2, SCN1A, SLC19A3, SLC25A19, SMAD3, SPTAN1, TERT, TGFB1, TREX1, UBA5, USP8

Gene set: Encephalopathy recurrent of childhood
